Organism: Bos taurus
Source: Gene Ontology annotations
Aspect: biological process
Evidence codes: ISS sequence or structural similarity

Genes annotated directly (1):
- CAPN3 (calpain 3): involved in, ISS

GO term: positive regulation of satellite cell activation involved in skeletal muscle regeneration
Any process that activates, maintains or increases the frequency, rate or extent of activation of satellite cell involved in skeletal muscle regeneration. The activation of satellite cell is the process that initiates satellite cell division by causing it to move from quiescence to the G1 stage of the cell cycle. The cell swells and there are a number of other small changes. The cells then start to divide. Following cell division the cells will differentiate.
Identifier: GO:0014718
Parent terms: is a regulation of satellite cell activation involved in skeletal muscle regeneration; is a positive regulation of skeletal muscle tissue regeneration; is a positive regulation of cell activation
Regulates: positively regulates satellite cell activation involved in skeletal muscle regeneration
